FLUOROSALAN
Homo sapiens, Probes & Drugs

Targets (6):
- HTT (huntingtin): biochemical pActivity 5.3
- KMT2A (lysine methyltransferase 2A): biochemical pActivity 4.55
- MEN1 (menin 1): biochemical pActivity 4.55
- OPRK1 (opioid receptor kappa 1): biochemical pActivity 6.8
- OPRM1 (opioid receptor mu 1): biochemical pActivity 8.0
- RORC (RAR related orphan receptor C): biochemical pActivity 5.32
